# GI-1046

Organism: Homo sapiens
Source: Probes & Drugs

Targets (4):
- HPGD (15-hydroxyprostaglandin dehydrogenase): biochemical pActivity 4.4
- RORC (RAR related orphan receptor C): biochemical pActivity 4.82
- PHKA2 (phosphorylase kinase regulatory subunit alpha 2): biochemical pActivity 4.95
- ALDH1A1 (aldehyde dehydrogenase 1 family member A1): biochemical pActivity 4.4
